export across plasma membrane
Rattus norvegicus, Gene Ontology annotations

The directed movement of some substance from inside of a cell, across the plasma membrane and into the extracellular region.

Identifier: GO:0140115
Parent terms: is a transmembrane transport; is a export from cell
Child terms with annotated genes: amino acid export across plasma membrane (2); sodium ion export across plasma membrane (15); potassium ion export across plasma membrane (14); manganese ion export across plasma membrane (1); zinc export across plasma membrane (4); sulfite export across plasma membrane (4); iron ion export across plasma membrane (1); calcium ion export across plasma membrane (7); xenobiotic detoxification by transmembrane export across the plasma membrane (10)
Aspect: biological process
Evidence codes: IDA direct assay; IEA electronic annotation; ISO sequence orthology

Genes annotated directly (8):
- Slc29a4 (solute carrier family 29 member 4): involved in, IEA; ISO
- Abcb1a (ATP binding cassette subfamily B member 1A): acts upstream of or within, ISO | involved in, ISO
- Abcg2 (ATP binding cassette subfamily G member 2): acts upstream of or within, ISO | involved in, IDA (has input mitoxantrone) PMID:15773906; IEA
- Abcb1b (ATP-binding cassette, sub-family B member 1B): acts upstream of or within, ISO
- Slc8a1 (solute carrier family 8 member A1): involved in, IEA
- Abca1 (ATP binding cassette subfamily A member 1): involved in, IEA; ISO
- Abcg3l3 (ATP-binding cassette, subfamily G (WHITE), member 3-like 3): involved in, IEA
- Abcc1 (ATP binding cassette subfamily C member 1): involved in, IDA PMID:15198509; IEA; ISO

Genes annotated directly: involved in, ISO (5):
Abcc4, Abcc5, Gja1, Slc22a2, Slc27a1

Further genes annotated to more specific terms (52):
Abcc2 Abcg3l2 Abcg3l4 Atp12a Atp1a1 Atp1a2 Atp1a3 Atp1a4 Atp1b1 Atp1b2 Atp1b3 Atp2b1 Atp2b3 Atp4a Atp4b Fxyd2 Gbp6 Kcna2 Kcna5 Kcnb1 Kcnd3 Kcne1 Kcne2 Kcne3 Kcne4
Kcne5 Kcnh2 Kcnk18 Kcnn4 Kcnq1 Kcnt2 Nppa Oscp1 Ralbp1 Slc17a3 Slc22a18 Slc24a4 Slc30a1 Slc30a10 Slc30a2 Slc30a4 Slc35g1 Slc36a2 Slc38a5 Slc40a1 Slc47a1 Slc47a2 Slc4a4 Slc8a2 Slc8a3
Slc9a1 Tmem163
